Disease: multiple epiphyseal dysplasia 5
Species: Mus musculus
Database: Rat Genome Database disease ontology annotations
Description: A multiple epiphyseal dysplasia that has material basis in heterozygous mutation in the MATN3 gene on chromosome 2p24.
Identifier: DOID:0070299
Synonyms: BHMED; bilateral hereditary microepiphyseal dysplasia; EDM5; multiple epiphyseal dysplasia, MATN3-related; MULTIPLE EPIPHYSEAL DYSPLASIA TYPE 5
Parent terms: is a autosomal dominant disease; is a multiple epiphyseal dysplasia
Evidence codes: IAGP association of genotype and phenotype; ISO sequence orthology

Genes annotated directly (1):
- Matn3 (matrilin 3): IAGP from MouseDO; ISO from CTD; ISO from OMIM; 1 more
